# TROPANSERIN

Organism: Homo sapiens
Source: Probes & Drugs

Targets (6):
- HTR3B (5-hydroxytryptamine receptor 3B): biochemical pActivity 9.0
- HTR3E (5-hydroxytryptamine receptor 3E): biochemical pActivity 9.0
- NR1I2 (nuclear receptor subfamily 1 group I member 2): biochemical pActivity 4.85; cellular pActivity 5.13
- HTR3D (5-hydroxytryptamine receptor 3D): biochemical pActivity 9.0
- HTR3A (5-hydroxytryptamine receptor 3A): biochemical pActivity 9.0
- HTR3C (5-hydroxytryptamine receptor 3C): biochemical pActivity 9.0
